Organism: Homo sapiens
Source: miEAA, NPInter precursor

microRNAs (1):
hsa-mir-206

microRNA set: NONHSAG030064
